Transcription factor: SNAPC4 (small nuclear RNA activating complex polypeptide 4)
Species: Homo sapiens
Database: TransmiR v3, ChIP-seq

Level 1: binding at a predicted promoter (12):
- hsa-mir-12136
- hsa-mir-15a
- hsa-mir-16-1
- hsa-mir-3613
- hsa-mir-4530
- hsa-mir-4793
- hsa-mir-5087
- hsa-mir-6077
- hsa-mir-626
- hsa-mir-6784
- hsa-mir-6823
- hsa-mir-7-3

Level 2: binding at a promoter supported by high-throughput data (8):
hsa-mir-6866, hsa-mir-5585, hsa-mir-641, hsa-mir-4727, hsa-mir-4485, hsa-mir-6832, hsa-mir-4461, hsa-mir-5690
